Organism: Homo sapiens
Source: Probes & Drugs

Targets (15):
- DDR1 (discoidin domain receptor tyrosine kinase 1): biochemical pActivity 7.57
- DDR2 (discoidin domain receptor tyrosine kinase 2): biochemical pActivity 5.03
- DRD2 (dopamine receptor D2): biochemical pActivity 5.0
- EPHB6 (EPH receptor B6): biochemical pActivity 4.96
- GABRA1 (gamma-aminobutyric acid type A receptor subunit alpha1): biochemical pActivity 4.96
- HTR2B (5-hydroxytryptamine receptor 2B): biochemical pActivity 5.67
- HTR2C (5-hydroxytryptamine receptor 2C): biochemical pActivity 5.31
- LYN (LYN proto-oncogene, Src family tyrosine kinase): biochemical pActivity 5.16
- OPRD1 (opioid receptor delta 1): biochemical pActivity 5.76
- OPRK1 (opioid receptor kappa 1): biochemical pActivity 5.0
- OPRM1 (opioid receptor mu 1): biochemical pActivity 5.16
- SLC6A2 (solute carrier family 6 member 2): biochemical pActivity 5.0
- TEK (TEK receptor tyrosine kinase): biochemical pActivity 5.96
- TIE1 (tyrosine kinase with immunoglobulin like and EGF like domains 1): biochemical pActivity 6.89
- TMEM97 (transmembrane protein 97): biochemical pActivity 6.1

Compound: BAY-309
